Kinase: RPS6KA2 (ribosomal protein S6 kinase A2)
Organism: Homo sapiens
Source: KEA3, HIPPIE library
Content: binding partners from HIPPIE

Interacting proteins (45):
- BAD (BCL2 associated agonist of cell death)
- BRAF (B-Raf proto-oncogene, serine/threonine kinase)
- BUB1 (BUB1 mitotic checkpoint serine/threonine kinase)
- CREB1 (cAMP responsive element binding protein 1)
- CREBBP (CREB binding lysine acetyltransferase)
- DLG1 (discs large MAGUK scaffold protein 1)
- ECE2 (endothelin converting enzyme 2)
- FAT1 (FAT atypical cadherin 1)
- FGFR2 (fibroblast growth factor receptor 2)
- FLNC (filamin C)
- FOS (Fos proto-oncogene, AP-1 transcription factor subunit)
- FYN (FYN proto-oncogene, Src family tyrosine kinase)
- GRSF1 (G-rich RNA sequence binding factor 1)
- HNRNPL (heterogeneous nuclear ribonucleoprotein L)
- HSP90AA1 (heat shock protein 90 alpha family class A member 1)
- HSP90AB1 (heat shock protein 90 alpha family class B member 1)
- IL17RA (interleukin 17 receptor A)
- IRGC (immunity related GTPase cinema)
- JUN (Jun proto-oncogene, AP-1 transcription factor subunit)
- KRAS (KRas proto-oncogene, GTPase)
- L1CAM (L1 cell adhesion molecule)
- MAGI1 (membrane associated guanylate kinase, WW and PDZ domain containing 1)
- MAP2K1 (mitogen-activated protein kinase kinase 1)
- MAPK1 (mitogen-activated protein kinase 1)
- MAPK3 (mitogen-activated protein kinase 3)
- NQO2 (N-ribosyldihydronicotinamide:quinone dehydrogenase 2)
- PKM (pyruvate kinase M1/2)
- PKMYT1 (protein kinase, membrane associated tyrosine/threonine 1)
- PRKCA (protein kinase C alpha)
- PRKCE (protein kinase C epsilon)
- RPS6 (ribosomal protein S6)
- RPS6KA2 (ribosomal protein S6 kinase A2)
- RPS6KA3 (ribosomal protein S6 kinase A3)
- RPS6KA6 (ribosomal protein S6 kinase A6)
- RRP1B (ribosomal RNA processing 1B)
- SCRIB (scribble planar cell polarity protein)
- SHANK1 (SH3 and multiple ankyrin repeat domains 1)
- SHROOM3 (shroom family member 3)
- SPRED2 (sprouty related EVH1 domain containing 2)
- STRADB (STE20 related adaptor beta)
- STXBP2 (syntaxin binding protein 2)
- SYK (spleen associated tyrosine kinase)
- TRIM11 (tripartite motif containing 11)
- TRIM25 (tripartite motif containing 25)
- ZMYM5 (zinc finger MYM-type containing 5)
